Relations of Homo sapiens ADCY1 in MSigDB transcription factor motif sets, through Pathway Commons

ADCY1 has its expression controlled by ESRRA; NF1; SF1.